# Eosinophil, Kidney

Organism: Mus musculus
Source: CellMarker 2.0
Tissue: Kidney
Condition: normal

Marker genes (7):
- Ccl11 (C-C motif chemokine ligand 11): experiment (PMID 30826016)
- Ccl5 (C-C motif chemokine ligand 5): experiment (PMID 30826016)
- Ccr3 (C-C motif chemokine receptor 3): experiment (PMID 30826016)
- Csf2 (colony stimulating factor 2 (granulocyte-macrophage)): experiment (PMID 30826016)
- Ear2 (eosinophil-associated, ribonuclease A family, member 2): experiment (PMID 30826016)
- Epx (eosinophil peroxidase): experiment (PMID 30826016)
- Il5ra (interleukin 5 receptor, alpha): experiment (PMID 30826016)

Cell Ontology: CL:0000771
Papers: Representation and relative abundance of cell-type selective markers in whole-kidney RNA-Seq data. Kidney international 2019 (PMID 30826016)
